Disease: demyelinating polyneuropathy
Species: Rattus norvegicus
Database: Rat Genome Database disease ontology annotations
Identifier: DOID:5214
Synonyms: peripheral demyelinating neuropathy
Parent terms: is a polyneuropathy
Child terms with annotated genes: Mitchell syndrome (1); chronic inflammatory demyelinating polyradiculoneuropathy (3)
Evidence codes: ISO sequence orthology

Genes annotated directly (7):
- Hars1 (histidyl-tRNA synthetase 1): ISO from ClinVar PMID:25741868
- Kif5a (kinesin family member 5A): ISO from ClinVar PMID:25741868
- Col4a1 (collagen type IV alpha 1 chain): ISO from ClinVar PMID:23225343
- Rnaseh2a (ribonuclease H2, subunit A): ISO from ClinVar PMID:17846997
- Slc22a5 (solute carrier family 22 member 5): ISO from ClinVar PMID:21864509
- Scn11a (sodium voltage-gated channel alpha subunit 11): ISO from ClinVar PMID:25741868
- mt-Nd1 (NADH dehydrogenase 1, mitochondrial): ISO from ClinVar PMID:23246842

Further genes annotated to more specific terms (4):
- Acox1 (acyl-CoA oxidase 1)
- Ccl28 (C-C motif chemokine ligand 28)
- Ccl5 (C-C motif chemokine ligand 5)
- Mmp9 (matrix metallopeptidase 9)
